Adult t cell leukemia
Homo sapiens, miEAA, MNDR precursor

microRNAs (509):
hsa-let-7a-1, hsa-let-7a-2, hsa-let-7a-3, hsa-let-7b, hsa-let-7c, hsa-let-7d, hsa-let-7e, hsa-let-7f-1, hsa-let-7f-2, hsa-let-7g, hsa-let-7i, hsa-mir-1-1, hsa-mir-1-2, hsa-mir-100, hsa-mir-101-1, hsa-mir-101-2, hsa-mir-103a-1, hsa-mir-103a-2, hsa-mir-103b-1, hsa-mir-103b-2, hsa-mir-105-1, hsa-mir-105-2, hsa-mir-106a, hsa-mir-106b, hsa-mir-107,
hsa-mir-10a, hsa-mir-10b, hsa-mir-1179, hsa-mir-1181, hsa-mir-1183, hsa-mir-1202, hsa-mir-1207, hsa-mir-122, hsa-mir-1224, hsa-mir-1227, hsa-mir-1228, hsa-mir-1229, hsa-mir-1231, hsa-mir-1233-1, hsa-mir-1233-2, hsa-mir-1234, hsa-mir-124-1, hsa-mir-124-2, hsa-mir-124-3, hsa-mir-1245a, hsa-mir-1245b, hsa-mir-1246, hsa-mir-1249, hsa-mir-1256, hsa-mir-1258,
hsa-mir-125a, hsa-mir-125b-1, hsa-mir-125b-2, hsa-mir-126, hsa-mir-1260a, hsa-mir-1266, hsa-mir-127, hsa-mir-1271, hsa-mir-1273c, hsa-mir-1275, hsa-mir-128-1, hsa-mir-128-2, hsa-mir-1285-1, hsa-mir-1285-2, hsa-mir-1286, hsa-mir-129-1, hsa-mir-129-2, hsa-mir-1290, hsa-mir-1293, hsa-mir-1296, hsa-mir-1297, hsa-mir-1299, hsa-mir-1301, hsa-mir-1302-1, hsa-mir-1302-2,
hsa-mir-1302-3, hsa-mir-1302-4, hsa-mir-1302-5, hsa-mir-1302-6, hsa-mir-1302-7, hsa-mir-1302-8, hsa-mir-1303, hsa-mir-1305, hsa-mir-130a, hsa-mir-130b, hsa-mir-132, hsa-mir-1322, hsa-mir-1323, hsa-mir-133a-1, hsa-mir-133a-2, hsa-mir-134, hsa-mir-135a-1, hsa-mir-135a-2, hsa-mir-135b, hsa-mir-136, hsa-mir-138-1, hsa-mir-138-2, hsa-mir-139, hsa-mir-140, hsa-mir-141,
hsa-mir-143, hsa-mir-144, hsa-mir-145, hsa-mir-1469, hsa-mir-146a, hsa-mir-146b, hsa-mir-1471, hsa-mir-147a, hsa-mir-147b, hsa-mir-148a, hsa-mir-148b, hsa-mir-149, hsa-mir-151a, hsa-mir-151b, hsa-mir-152, hsa-mir-153-1, hsa-mir-153-2, hsa-mir-154, hsa-mir-15a, hsa-mir-15b, hsa-mir-181a-1, hsa-mir-181a-2, hsa-mir-181b-1, hsa-mir-181b-2, hsa-mir-181c,
hsa-mir-181d, hsa-mir-182, hsa-mir-1827, hsa-mir-183, hsa-mir-184, hsa-mir-185, hsa-mir-186, hsa-mir-187, hsa-mir-188, hsa-mir-18b, hsa-mir-1909, hsa-mir-190a, hsa-mir-190b, hsa-mir-191, hsa-mir-1915, hsa-mir-192, hsa-mir-193a, hsa-mir-193b, hsa-mir-194-1, hsa-mir-194-2, hsa-mir-195, hsa-mir-196a-1, hsa-mir-196a-2, hsa-mir-196b, hsa-mir-197,
hsa-mir-198, hsa-mir-199a-1, hsa-mir-199a-2, hsa-mir-199b, hsa-mir-200a, hsa-mir-200b, hsa-mir-200c, hsa-mir-202, hsa-mir-204, hsa-mir-206, hsa-mir-208a, hsa-mir-208b, hsa-mir-20b, hsa-mir-21, hsa-mir-210, hsa-mir-211, hsa-mir-2110, hsa-mir-212, hsa-mir-214, hsa-mir-215, hsa-mir-216a, hsa-mir-216b, hsa-mir-217, hsa-mir-218-1, hsa-mir-218-2,
hsa-mir-22, hsa-mir-221, hsa-mir-222, hsa-mir-223, hsa-mir-224, hsa-mir-2355, hsa-mir-23a, hsa-mir-23b, hsa-mir-24-1, hsa-mir-24-2, hsa-mir-25, hsa-mir-26a-1, hsa-mir-26a-2, hsa-mir-26b, hsa-mir-27a, hsa-mir-27b, hsa-mir-28, hsa-mir-2861, hsa-mir-296, hsa-mir-297, hsa-mir-298, hsa-mir-299, hsa-mir-29a, hsa-mir-29b-1, hsa-mir-29b-2,
hsa-mir-29c, hsa-mir-300, hsa-mir-301a, hsa-mir-301b, hsa-mir-302a, hsa-mir-302b, hsa-mir-302c, hsa-mir-302d, hsa-mir-302e, hsa-mir-302f, hsa-mir-30a, hsa-mir-30b, hsa-mir-30c-1, hsa-mir-30c-2, hsa-mir-30d, hsa-mir-30e, hsa-mir-31, hsa-mir-3130-1, hsa-mir-3130-2, hsa-mir-3148, hsa-mir-3151, hsa-mir-3163, hsa-mir-3179-1, hsa-mir-3179-2, hsa-mir-3179-3,
hsa-mir-3186, hsa-mir-3196, hsa-mir-32, hsa-mir-320a, hsa-mir-320b-1, hsa-mir-320b-2, hsa-mir-320c-1, hsa-mir-320c-2, hsa-mir-320d-1, hsa-mir-320d-2, hsa-mir-320e, hsa-mir-323a, hsa-mir-323b, hsa-mir-324, hsa-mir-325, hsa-mir-328, hsa-mir-329-1, hsa-mir-329-2, hsa-mir-330, hsa-mir-331, hsa-mir-335, hsa-mir-337, hsa-mir-338, hsa-mir-339, hsa-mir-33a,
hsa-mir-33b, hsa-mir-340, hsa-mir-342, hsa-mir-345, hsa-mir-346, hsa-mir-34a, hsa-mir-34b, hsa-mir-34c, hsa-mir-361, hsa-mir-362, hsa-mir-363, hsa-mir-365a, hsa-mir-365b, hsa-mir-367, hsa-mir-369, hsa-mir-370, hsa-mir-371a, hsa-mir-372, hsa-mir-373, hsa-mir-374a, hsa-mir-374b, hsa-mir-375, hsa-mir-376a-1, hsa-mir-376a-2, hsa-mir-376b,
hsa-mir-376c, hsa-mir-377, hsa-mir-378a, hsa-mir-378b, hsa-mir-378c, hsa-mir-378d-1, hsa-mir-378d-2, hsa-mir-378e, hsa-mir-378f, hsa-mir-378g, hsa-mir-378h, hsa-mir-378i, hsa-mir-379, hsa-mir-381, hsa-mir-382, hsa-mir-383, hsa-mir-384, hsa-mir-3940, hsa-mir-409, hsa-mir-410, hsa-mir-411, hsa-mir-421, hsa-mir-422a, hsa-mir-423, hsa-mir-424,
hsa-mir-425, hsa-mir-4257, hsa-mir-429, hsa-mir-4306, hsa-mir-431, hsa-mir-432, hsa-mir-433, hsa-mir-448, hsa-mir-449a, hsa-mir-449b, hsa-mir-449c, hsa-mir-450a-1, hsa-mir-450a-2, hsa-mir-450b, hsa-mir-451b, hsa-mir-452, hsa-mir-454, hsa-mir-455, hsa-mir-483, hsa-mir-484, hsa-mir-485, hsa-mir-487a, hsa-mir-487b, hsa-mir-488, hsa-mir-489,
hsa-mir-490, hsa-mir-491, hsa-mir-492, hsa-mir-493, hsa-mir-494, hsa-mir-495, hsa-mir-497, hsa-mir-498, hsa-mir-499a, hsa-mir-499b, hsa-mir-500a, hsa-mir-500b, hsa-mir-501, hsa-mir-502, hsa-mir-503, hsa-mir-504, hsa-mir-505, hsa-mir-506, hsa-mir-507, hsa-mir-508, hsa-mir-509-1, hsa-mir-509-2, hsa-mir-509-3, hsa-mir-510, hsa-mir-512-1,
hsa-mir-512-2, hsa-mir-513a-1, hsa-mir-513a-2, hsa-mir-513b, hsa-mir-513c, hsa-mir-514a-1, hsa-mir-514a-2, hsa-mir-514a-3, hsa-mir-515-1, hsa-mir-515-2, hsa-mir-516a-1, hsa-mir-516a-2, hsa-mir-516b-1, hsa-mir-516b-2, hsa-mir-517a, hsa-mir-517c, hsa-mir-518a-1, hsa-mir-518a-2, hsa-mir-518b, hsa-mir-518c, hsa-mir-518e, hsa-mir-518f, hsa-mir-519a-1, hsa-mir-519a-2, hsa-mir-519b,
hsa-mir-519c, hsa-mir-519d, hsa-mir-519e, hsa-mir-520a, hsa-mir-520b, hsa-mir-520c, hsa-mir-520d, hsa-mir-520e, hsa-mir-520f, hsa-mir-520g, hsa-mir-520h, hsa-mir-521-1, hsa-mir-521-2, hsa-mir-522, hsa-mir-523, hsa-mir-524, hsa-mir-525, hsa-mir-526a-1, hsa-mir-526a-2, hsa-mir-526b, hsa-mir-527, hsa-mir-532, hsa-mir-539, hsa-mir-542, hsa-mir-544a,
hsa-mir-544b, hsa-mir-548a-1, hsa-mir-548a-2, hsa-mir-548a-3, hsa-mir-548b, hsa-mir-548c, hsa-mir-548d-1, hsa-mir-548d-2, hsa-mir-550a-1, hsa-mir-550a-2, hsa-mir-550a-3, hsa-mir-550b-1, hsa-mir-550b-2, hsa-mir-551a, hsa-mir-552, hsa-mir-557, hsa-mir-561, hsa-mir-564, hsa-mir-567, hsa-mir-569, hsa-mir-570, hsa-mir-571, hsa-mir-572, hsa-mir-574, hsa-mir-575,
hsa-mir-577, hsa-mir-583, hsa-mir-584, hsa-mir-590, hsa-mir-591, hsa-mir-592, hsa-mir-593, hsa-mir-595, hsa-mir-596, hsa-mir-598, hsa-mir-599, hsa-mir-601, hsa-mir-602, hsa-mir-603, hsa-mir-605, hsa-mir-608, hsa-mir-610, hsa-mir-612, hsa-mir-614, hsa-mir-615, hsa-mir-616, hsa-mir-617, hsa-mir-621, hsa-mir-622, hsa-mir-624,
hsa-mir-625, hsa-mir-628, hsa-mir-629, hsa-mir-630, hsa-mir-632, hsa-mir-633, hsa-mir-636, hsa-mir-637, hsa-mir-638, hsa-mir-640, hsa-mir-642a, hsa-mir-642b, hsa-mir-646, hsa-mir-647, hsa-mir-648, hsa-mir-650, hsa-mir-652, hsa-mir-655, hsa-mir-657, hsa-mir-658, hsa-mir-659, hsa-mir-660, hsa-mir-661, hsa-mir-663b, hsa-mir-668,
hsa-mir-671, hsa-mir-675, hsa-mir-7-1, hsa-mir-7-2, hsa-mir-7-3, hsa-mir-708, hsa-mir-718, hsa-mir-744, hsa-mir-758, hsa-mir-760, hsa-mir-765, hsa-mir-766, hsa-mir-767, hsa-mir-873, hsa-mir-874, hsa-mir-885, hsa-mir-9-1, hsa-mir-9-2, hsa-mir-9-3, hsa-mir-922, hsa-mir-92b, hsa-mir-93, hsa-mir-933, hsa-mir-938, hsa-mir-941-1,
hsa-mir-941-3, hsa-mir-941-4, hsa-mir-942, hsa-mir-944, hsa-mir-95, hsa-mir-96, hsa-mir-98, hsa-mir-99a, hsa-mir-99b
